Organism: Mus musculus
Source: miEAA, miRPathDB GO Biological process mature

microRNAs (1):
mmu-miR-16-5p

microRNA set: neural plate morphogenesis
